GO term: cellular response to nicotine
Species: Mus musculus
Database: Gene Ontology annotations
Description: Any process that results in a change in state or activity of a cell (in terms of movement, secretion, enzyme production, gene expression, etc.) as a result of a nicotine stimulus.
Identifier: GO:0071316
Parent terms: is a response to nicotine; is a cellular response to chemical stimulus
Aspect: biological process
Evidence codes: IEA electronic annotation; ISO sequence orthology; ISS sequence or structural similarity

Genes annotated directly (5):
- Bad (BCL2-associated agonist of cell death): involved in, ISS; ISO; IEA
- Chrna2 (cholinergic receptor nicotinic alpha 2 subunit): involved in, ISO; IEA
- Chrna5 (cholinergic receptor, nicotinic, alpha polypeptide 5): involved in, ISO
- Kcnj11 (potassium inwardly rectifying channel, subfamily J, member 11): involved in, IEA
- Ntrk1 (neurotrophic tyrosine kinase, receptor, type 1): involved in, ISO; IEA

Genes annotated directly: involved in, IEA; ISO (4):
- B2m (beta-2 microglobulin)
- Nfkb1 (nuclear factor of kappa light polypeptide gene enhancer in B cells 1, p105)
- Rela (Rela proto-oncogene, NFKB subunit)
- Tnf (tumor necrosis factor)
